GO term: cellular response to interleukin-17
Species: Bos taurus
Database: Gene Ontology annotations
Description: Any process that results in a change in state or activity of a cell (in terms of movement, secretion, enzyme production, gene expression, etc.) as a result of an interleukin-17 stimulus.
Identifier: GO:0097398
Synonyms: cellular response to IL-17
Parent terms: is a cellular response to cytokine stimulus; is a response to interleukin-17
Child terms with annotated genes: interleukin-17-mediated signaling pathway (11)
Aspect: biological process
Evidence codes: IEA electronic annotation

Genes annotated directly (3):
- CXCL10 (C-X-C motif chemokine ligand 10): involved in, IEA
- NFKBIZ (NFKB inhibitor zeta): involved in, IEA
- TRAF3IP2 (TRAF3 interacting protein 2): involved in, IEA

Further genes annotated to more specific terms (10):
USP25, IKBKE, TRAF5, TRAF6, IL17REL, IL17RE, IL17RA, TRAF2, NOTCH1, IL17A
